mRNA Splicing - Major Pathway
Homo sapiens, miEAA, miRPathDB Reactome mature

microRNAs (30):
- hsa-let-7b-5p
- hsa-miR-1-3p
- hsa-miR-1260b
- hsa-miR-1296-5p
- hsa-miR-149-5p
- hsa-miR-15b-5p
- hsa-miR-16-5p
- hsa-miR-183-3p
- hsa-miR-186-5p
- hsa-miR-18a-3p
- hsa-miR-193b-3p
- hsa-miR-222-3p
- hsa-miR-3115
- hsa-miR-361-5p
- hsa-miR-3668
- hsa-miR-3682-3p
- hsa-miR-376a-2-5p
- hsa-miR-378a-3p
- hsa-miR-423-3p
- hsa-miR-450a-5p
- hsa-miR-4536-3p
- hsa-miR-4738-3p
- hsa-miR-484
- hsa-miR-615-3p
- hsa-miR-649
- hsa-miR-6505-5p
- hsa-miR-6744-5p
- hsa-miR-6831-3p
- hsa-miR-877-5p
- hsa-miR-92a-3p
